Organism: Canis lupus familiaris
Source: Gene Ontology annotations
Aspect: molecular function
Evidence codes: IBA biological aspect of ancestor; IEA electronic annotation

Genes annotated directly (3):
- EGLN1 (egl-9 family hypoxia inducible factor 1): enables, IBA; IEA
- EGLN2 (egl-9 family hypoxia inducible factor 2): enables, IBA; IEA
- EGLN3 (egl-9 family hypoxia inducible factor 3): enables, IBA; IEA

Further genes annotated to more specific terms (5):
P4HTM, P4HA1, P4HA2, P4HA3, P4HB

GO term: peptidyl-proline 4-dioxygenase activity
Catalysis of the reaction: peptidyl L-proline + 2-oxoglutarate + O2 = peptidyl trans-4-hydroxy-L-proline + succinate + CO2.
Identifier: GO:0031545
Parent terms: is a peptidyl-proline dioxygenase activity
Child terms with annotated genes: procollagen-proline 4-dioxygenase activity (5); hypoxia-inducible factor-proline dioxygenase activity (4)
